pectoral fin motor nerve 3
Danio rerio, ZFIN single-gene phenotypes, by affected structure or process

Pectoral fin motor nerve that enters the fin from the dorsal side of the fin caudal of nerve 1 and 2 and rostral of nerve 4 and innervates the dorsal side of the pectoral fin.

Identifier: ZFA:0005441
Parent terms: is a pectoral fin motor nerve
Aspect: zebrafish anatomy

Genes whose perturbation gives this phenotype (1):
- foxc1a (forkhead box C1a): (motor neuron axon guidance process quality) foxc1a<p162/p162>; ml2Tg ZDB-PUB-150212-4; (axon terminus mislocalised) foxc1a<p162/p162>; ml2Tg ZDB-PUB-150212-4; (axon defasciculated) foxc1a<p162/p162>; ml2Tg ZDB-PUB-150212-4; 1 more
